RNA polymerase III type 2 promoter sequence-specific DNA binding
Canis lupus familiaris, Gene Ontology annotations

Binding to a sequence of DNA that is a part of a type 2 promoter that controls transcription by RNA polymerase III. Type 2 promoters consist of an A box and a B box downstream of the transcription start site within the sequence within the sequence of the mature RNA. Type 2 promoters are found in many tRNA genes as well as in other small RNAs.

Identifier: GO:0001003
Parent terms: is a RNA polymerase III cis-regulatory region sequence-specific DNA binding
Aspect: molecular function
Evidence codes: IEA electronic annotation

Genes annotated directly (3):
- MTOR (mechanistic target of rapamycin kinase): enables, IEA
- MAF1 (MAF1 homolog, negative regulator of RNA polymerase III): enables, IEA
- GTF3C5 (general transcription factor IIIC subunit 5): enables, IEA
